positive regulation of determination of dorsal identity (GO:2000017)
Mus musculus, miEAA, GO Annotations indirect mature

microRNAs (13):
- mmu-miR-143-3p
- mmu-miR-185-5p
- mmu-miR-1955-3p
- mmu-miR-200a-3p
- mmu-miR-203-3p
- mmu-miR-203-5p
- mmu-miR-301b-3p
- mmu-miR-324-3p
- mmu-miR-3572-3p
- mmu-miR-434-3p
- mmu-miR-680
- mmu-miR-690
- mmu-miR-9-5p
